# dendritic cell apoptotic process (GO:0097048)

Organism: Rattus norvegicus
Source: miEAA, GO Annotations indirect mature

microRNAs (5):
rno-miR-98-5p rno-miR-1-3p rno-miR-15b-5p rno-miR-34a-5p rno-miR-16-5p
